Compound: glyceraldehyde
Species: Homo sapiens
Database: DSigDB
Evidence: text mining of abstracts

Genes named with it (8):
- AKR1B1 (aldo-keto reductase family 1 member B): PMID 21288726, 24127538, 20723006, 19932956, 21926128, 23175796
- ARL1 (ARF like GTPase 1): PMID 20304656, 20460771, 22874434, 21963864, 22319498, 21277289
- ATP8A2 (ATPase phospholipid transporting 8A2): PMID 24757305, 23874782, 24569995, 20739284, 22664483, 22227396
- DDR2 (discoidin domain receptor tyrosine kinase 2): PMID 23220278, 23440198, 21474354, 20933572, 20625650, 20625650
- DECR1 (2,4-dienoyl-CoA reductase 1): PMID 23229571, 21168333, 22505406, 20887732, 21890004, 20709016
- HAVCR1 (hepatitis A virus cellular receptor 1): PMID 22648801, 21995300, 22813930, 24458764, 20544786, 22678033
- INS (insulin): PMID 21393241, 22614175, 24022321, 22664483, 23798335, 20371493
- LRSAM1 (leucine rich repeat and sterile alpha motif containing 1): PMID 21857661, 20148428, 21062960, 20933572, 23235149
